Organism: Candida albicans SC5314
Source: Gene Ontology annotations
Aspect: molecular function
Evidence codes: IEA electronic annotation

Genes annotated directly (1):
- HIS7 (imidazoleglycerol-phosphate synthase): enables, IEA

Further genes annotated to more specific terms (3):
CAALFM_C110240CA, TRP3, ICL1

GO term: oxo-acid-lyase activity
Catalysis of the cleavage of a C-C bond by other means than by hydrolysis or oxidation, of a 3-hydroxy acid.
Identifier: GO:0016833
Synonyms: oxo-acid lyase activity; oxoacid lyase activity
Parent terms: is a carbon-carbon lyase activity
Child terms with annotated genes: anthranilate synthase activity (1); isocitrate lyase activity (1); 4-hydroxy-4-methyl-2-oxoglutarate aldolase activity (1)
